# glycine dehydrogenase (decarboxylating) activity

Organism: Xenopus tropicalis
Source: Gene Ontology annotations
Aspect: molecular function
Evidence codes: IBA biological aspect of ancestor; IEA electronic annotation

Catalysis of the reaction: N(6)-[(R)-lipoyl]-L-lysyl-[glycine-cleavage complex H protein] + glycine + H+ = N(6)-[(R)-S(8)-aminomethyldihydrolipoyl]-L-lysyl-[glycine-cleavage complex H protein] + CO2.

Genes annotated directly (1):
- gldc (glycine decarboxylase): enables, IEA; IBA

Identifier: GO:0004375
Parent terms: is a oxidoreductase activity, acting on the CH-NH2 group of donors, disulfide as acceptor
